Peritoneal_mesothelium
Homo sapiens, Enrichr library Jensen TISSUES

Set type: genes or proteins expressed in a tissue or cell type
Resource: http://tissues.jensenlab.org/

Genes (16):
IL6 SNAI1 CDH1 PLAT SMAD7 AQP1 TGFB1 TNF SMAD3 CCN2 CCL2 CXCL8 IL1B NCAPD2 SERPINE1 SMAD2
